Organism: Mus musculus
Source: Gene Ontology annotations
Aspect: biological process
Evidence codes: IEA electronic annotation; IMP mutant phenotype; ISO sequence orthology

Genes annotated directly (6):
- Slc1a3 (solute carrier family 1 (glial high affinity glutamate transporter), member 3): acts upstream of or within, IMP PMID:11102482
- Tifab (TRAF-interacting protein with forkhead-associated domain, family member B): involved in, IEA; ISO
- Neurog1 (neurogenin 1): involved in, IEA; ISO
- Slitrk6 (SLIT and NTRK-like family, member 6): acts upstream of or within, IMP PMID:21298075
- Drd2 (dopamine receptor D2): involved in, ISO; IEA
- Abl2 (ABL proto-oncogene 2, non-receptor tyrosine kinase): acts upstream of or within, IMP PMID:9883720

Further genes annotated to more specific terms (8):
Cntnap2, D130043K22Rik, Foxp2, Htt, Nrxn1, Nrxn2, Shank3, Stra6

GO term: auditory behavior
The behavior of an organism in response to a sound.
Identifier: GO:0031223
Synonyms: auditory behaviour; behavioral response to sound; behavioural response to sound
Parent terms: is a mechanosensory behavior; part of response to auditory stimulus
Child terms with annotated genes: vocal learning (8)
